Organism: Saccharomyces cerevisiae S288C
Source: Alliance of Genome Resources disease annotations
Evidence codes: IEA electronic annotation; ISS sequence or structural similarity

Associated genes (2):
- PHO8 (alkaline phosphatase PHO8): implicated, ISS based on ALPG (Hsa) PMID:25860149
- DUN1 (serine/threonine protein kinase DUN1): marker via orthology, IEA based on CHEK2 (Hsa)

Disease: embryonal carcinoma
An embryonal cancer that is a type of germ cell tumour that is located in the ovaries or located in the testes.
Identifier: DOID:3308
Synonyms: embryonal carcinomas; primary extragonadal embryonal carcinoma
Parent terms: is a carcinoma; is a embryonal cancer
